Organism: Danio rerio
Source: ZFIN single-gene phenotypes, by affected structure or process
Aspect: biological process

Genes whose perturbation gives this phenotype (1):
- tcf7l1b (transcription factor 7 like 1b): (disrupted) WT + MO1-tcf7l1b ZDB-PUB-030319-1

Further genes annotated to more specific terms (8):
- appb (amyloid beta precursor protein b)
- epha4a (eph receptor A4a)
- fbxo5 (F-box protein 5)
- hdac1 (histone deacetylase 1)
- med12 (mediator complex subunit 12)
- mib1 (MIB E3 ubiquitin protein ligase 1)
- rac3b (Rac family small GTPase 3b)
- spry4 (sprouty homolog 4 (Drosophila))

Phenotype: rhombomere morphogenesis
The process in which the anatomical structure of the rhombomere is generated and organized. Rhombomeres are transverse segments of the developing rhombencephalon. Rhombomeres are lineage restricted, express different genes from one another, and adopt different developmental fates.
Identifier: GO:0021593
Parent terms: is a anatomical structure morphogenesis; part of rhombomere development
Child terms with annotated genes: rhombomere formation (6); rhombomere 3 morphogenesis (1); rhombomere 4 morphogenesis (2)
